Organism: Schizosaccharomyces pombe
Source: PomBase single-locus phenotype annotations

Genes whose perturbation gives this phenotype (1):
- pik3 (phosphatidylinositol 3-kinase Pik3): pik3delta (deletion, microscopy) PMID:12557273

Further genes annotated to more specific terms (7):
- act1 (actin)
- end4 (clathrin adaptor End4)
- fim1 (fimbrin)
- mug27 (protein kinase Mug27/Slk1)
- mug28 (RNA-binding protein Mug28, implicated in mRNA processing)
- myo1 (myosin I myo1)
- spo15 (mitotic and meiotic spindle pole body protein, gamma tubulin complex linker-related Spo15)

Phenotype: abnormal protein localization to prospore membrane
A transport phenotype in which protein localization to the prospore membrane is abnormal.
Identifier: FYPO:0000677
Synonyms: abnormal protein localisation to prospore membrane; abnormal protein localization to forespore membrane
Parent terms: is a abnormal protein localization
Child terms with annotated genes: decreased protein localization to prospore membrane (4); abolished protein localization to prospore membrane during meiosis II with protein mislocalized to plasma membrane (1); abolished protein localization to prospore membrane (2); increased duration of protein localization to prospore membrane (1)
